Organism: Homo sapiens
Source: DSigDB
Evidence: ChEMBL activity

Targets (1):
- KDM4A (lysine demethylase 4A): Potency 35481.3 nM

Compound: pralidoxime iodide
